Organism: Mus musculus
Source: miEAA, GO Annotations indirect mature

microRNAs (5):
- mmu-let-7b-5p
- mmu-miR-155-5p
- mmu-miR-1906
- mmu-miR-297a-5p
- mmu-miR-3067-5p

microRNA set: calcium import into the mitochondrion (GO:0036444)
